Set: PMC4899846-ncomms11795-s4.xlsx-down-regulate Gene list-GENE
Species: Homo sapiens
Database: Enrichr library Rummagene signatures
Study: PMC4899846
Set type: gene sets mined from supplementary tables of open-access papers
Resource: https://rummagene.com/

Labelled down (123):
- MAGEA11 (MAGE family member A11)
- AXL (AXL receptor tyrosine kinase)
- SLC7A5 (solute carrier family 7 member 5)
- MYO1C (myosin IC)
- POLR1E (RNA polymerase I subunit E)
- CCN1 (cellular communication network factor 1)
- MAGEA8 (MAGE family member A8)
- M6PR (mannose-6-phosphate receptor, cation dependent)
- UAP1 (UDP-N-acetylglucosamine pyrophosphorylase 1)
- PAFAH1B1 (platelet activating factor acetylhydrolase 1b regulatory subunit 1)
- RAB2A (RAB2A, member RAS oncogene family)
- FABP5P3 (fatty acid binding protein 5 pseudogene 3)
- TRIP12 (thyroid hormone receptor interactor 12)
- PQBP1 (polyglutamine binding protein 1)
- ANXA1 (annexin A1)
- LIMA1 (LIM domain and actin binding 1)
- MAGEA2B (MAGE family member A2B)
- NCEH1 (neutral cholesterol ester hydrolase 1)
- NIBAN2 (niban apoptosis regulator 2)
- ZYX (zyxin)
- OPA1 (OPA1 mitochondrial dynamin like GTPase)
- CAVIN1 (caveolae associated protein 1)
- DBNL (drebrin like)
- CNN2 (calponin 2)
- AKAP8 (A-kinase anchoring protein 8)
- LDLR (low density lipoprotein receptor)
- CAV1 (caveolin 1)
- LGALS1 (galectin 1)
- HSPB1 (heat shock protein family B (small) member 1)
- ITGA6 (integrin subunit alpha 6)
- BLVRB (biliverdin reductase B)
- GFAP (glial fibrillary acidic protein)
- MYG1 (MYG1 exonuclease)
- TMTC3 (transmembrane O-mannosyltransferase targeting cadherins 3)
- MAGEA1 (MAGE family member A1)
- USP16 (ubiquitin specific peptidase 16)
- SON (SON DNA and RNA binding protein)
- NDUFA6 (NADH:ubiquinone oxidoreductase subunit A6)
- ANXA2P2 (annexin A2 pseudogene 2)
- MAGEA12 (MAGE family member A12)
- AHNAK (AHNAK nucleoprotein)
- DHX38 (DEAH-box helicase 38)
- ANXA2 (annexin A2)
- KRT8 (keratin 8)
- ELOVL1 (ELOVL fatty acid elongase 1)
- POLR1G (RNA polymerase I subunit G)
- ANLN (anillin, actin binding protein)
- PCYT1A (phosphate cytidylyltransferase 1A, choline)
- CTAG1B (cancer/testis antigen 1B)
- COMT (catechol-O-methyltransferase)
- EPPK1 (epiplakin 1)
- ATL3 (atlastin GTPase 3)
- MAGEA6 (MAGE family member A6)
- KRT2 (keratin 2)
- AHSG (alpha 2-HS glycoprotein)
- NT5E (5'-nucleotidase ecto)
- ERAP1 (endoplasmic reticulum aminopeptidase 1)
- AHNAK2 (AHNAK nucleoprotein 2)
- ARL6IP1 (ARL6 interacting reticulophagy regulator 1)
- MAGEA9 (MAGE family member A9)
- NEFM (neurofilament medium chain)
- LAGE3 (L antigen family member 3)
- COTL1 (coactosin like F-actin binding protein 1)
- ITGB1 (integrin subunit beta 1)
- MAGEA9B (MAGE family member A9B)
- VASP (vasodilator stimulated phosphoprotein)
- HMGA2 (high mobility group AT-hook 2)
- SEC22B (SEC22 homolog B, vesicle trafficking protein)
- CRIP2 (cysteine rich protein 2)
- FRYL (FRY like transcription coactivator)
- HIBCH (3-hydroxyisobutyryl-CoA hydrolase)
- FOSL1 (FOS like 1, AP-1 transcription factor subunit)
- STK4 (serine/threonine kinase 4)
- PNO1 (partner of NOB1 homolog)
- ETHE1 (ETHE1 persulfide dioxygenase)
- SPATS2L (spermatogenesis associated serine rich 2 like)
- CTSA (cathepsin A)
- FLNB (filamin B)
- CTAG1A (cancer/testis antigen 1A)
- UGDH (UDP-glucose 6-dehydrogenase)
- SQSTM1 (sequestosome 1)
- ANXA4 (annexin A4)
- OCIAD1 (OCIA domain containing 1)
- INA (internexin neuronal intermediate filament protein alpha)
- EHD1 (EH domain containing 1)
- IMPA1 (inositol monophosphatase 1)
- CD44 (CD44 molecule (IN blood group))
- PLIN3 (perilipin 3)
- VIM (vimentin)
- PPP1R18 (protein phosphatase 1 regulatory subunit 18)
- COPS8 (COP9 signalosome subunit 8)
- GRHPR (glyoxylate and hydroxypyruvate reductase)
- SPR (sepiapterin reductase)
- ACADVL (acyl-CoA dehydrogenase very long chain)
- CLPTM1 (CLPTM1 regulator of GABA type A receptor forward trafficking)
- VAPA (VAMP associated protein A)
- MAGEA10 (MAGE family member A10)
- OGT (O-linked N-acetylglucosamine (GlcNAc) transferase)
- TFRC (transferrin receptor)
- DECR1 (2,4-dienoyl-CoA reductase 1)
- MAGEA4 (MAGE family member A4)
- EPHA2 (EPH receptor A2)
- FABP5 (fatty acid binding protein 5)
- SEC13 (SEC13 homolog, nuclear pore and COPII component)
- FSCN1 (fascin actin-bundling protein 1)
- LACTB2 (lactamase beta 2)
- YLPM1 (YLP motif containing 1)
- MAP2K3 (mitogen-activated protein kinase kinase 3)
- MAGEA3 (MAGE family member A3)
- MTX2 (metaxin 2)
- MYOF (myoferlin)
- KRT18 (keratin 18)
- LSG1 (large 60S subunit nuclear export GTPase 1)
- ISYNA1 (inositol-3-phosphate synthase 1)
- MAGEA2 (MAGE family member A2)
- RPN1 (ribophorin I)
- GLG1 (golgi glycoprotein 1)
- HACL2 (2-hydroxyacyl-CoA lyase 2)
- ZW10 (zw10 kinetochore protein)
- MVP (major vault protein)
- TPX2 (TPX2 microtubule nucleation factor)
- RTN4 (reticulon 4)
- NDUFV1 (NADH:ubiquinone oxidoreductase core subunit V1)
